Lymphoid cell, Fetal liver
Homo sapiens, CellMarker 2.0

Cell Ontology: CL:0001065
Papers: Comparative analysis of cell lineage differentiation during hepatogenesis in humans and mice at the single-cell transcriptome level. Cell research 2020 (PMID 32690901)
Tissue: Fetal liver
Condition: normal

Marker genes (3):
- GMFG (glia maturation factor gamma): experiment (PMID 32690901)
- ITGA2B (integrin subunit alpha 2b): experiment (PMID 32690901)
- PTPRC (protein tyrosine phosphatase receptor type C): reported as CD45; experiment (PMID 32690901)
